# BICR6

Organism: Homo sapiens
Source: Harmonizome dataset DepMap CRISPR Gene Dependency
Set type: cell line
Association: gene-cell line associations by sensitivity of cell line to gene knockdown
Measurement: relative cell proliferation

cell line derived from upper_aerodigestive_tract (Cancer Cell Line Encyclopedia)

Genes (604):
GOLPH3, SARAF, GDF2, COMMD9, TGFBR2, SLC22A11, KCTD7, TYW1, TMEM86A, NKIRAS2, PAMR1, KIAA1614, SIPA1, CHRM4, ABHD10, STX1A, FBLN7, ZNF789, CCDC80, TMEM87B, MADD, DGKZ, LAT2, GPR45, VPS50,
SZT2, ZSCAN21, PLA2R1, CLIP2, SMARCAD1, HEPACAM2, TLX2, LRRC55, SPATA13, TLR9, SNX5, KLF7, SLC22A8, RASAL2, RAD54L, APMAP, ACTL7A, NXPE3, USP47, SLC39A13, AP2A1, SPTBN2, ZNF76, TRPV2, MLXIPL,
CRYGC, SCD5, ZDHHC16, PRR5L, PYGM, HPSE, PLCXD2, IFI35, RBP3, CD96, GPRIN2, PRG4, ZSCAN25, TXNDC12, GAL, CNIH2, TMEM182, AVPR1B, HTT, FOXRED2, SCGB1D1, ATP6V1B1, PROC, PYGB, SEC16B,
CXCL5, NPC2, SCUBE3, TRIM4, DCDC2B, PACSIN3, SLC1A2, CLCF1, LARGE2, CDK18, PSD4, MYO18A, SLC9A4, CBR3, MYO15A, TBL2, HOXA9, BDNF, ADAMTS10, PRPH2, KBTBD4, C1QTNF9, ANO1, TBC1D8, DRC5,
PTPRJ, TGFBR1, ELMOD3, F11R, AOC2, SLC35D3, MAP1LC3A, TBKBP1, NEK9, SCML4, CSTPP1, CST9, VPS37D, ITGB6, NEUROG3, LIMK1, P2RX3, GRHL2, OTX1, RHBDD3, GPR27, ZFPL1, RAI1, LIN7C, NXF3,
GRN, PVRIG, DPPA5, DYNLT1, GJB3, UVSSA, SGCA, LRCH4, VDR, RCE1, USH1C, ERCC8, LRFN4, CFAP69, SLC16A12, ARL11, ASL, SH3TC2, GNAT1, DAGLA, CALR, TEX261, CASTOR2, DAPL1, KCNK7,
SYT17, MAP4K2, ERAP2, FAM89B, GID4, LAT, TRAF4, TMPRSS11B, FGR, ZNF408, CD36, CORO1B, NYAP1, TMEM53, KCNN1, ATG2A, HOXA6, MPDU1, CCDC85A, FMNL1, CTNNA1, OPN5, ACBD4, SPOCK2, OR13A1,
AOC3, CAMK2G, SLC43A1, MGME1, GLYCTK, TMPRSS7, SEMA3G, CNP, GCSAM, ARFGAP2, CLU, TBXT, TMEM9, SAP25, C1QTNF4, ZBTB3, STAT4, EBF2, MBL2, TRMT1L, DEPP1, DHX29, DDX43, ETV7, GPR31,
ALOX15B, CNPY4, SCRN2, TRAF3IP3, APBB2, ACOXL, SCGB2A1, TOP6BL, CNOT11, TRABD2B, SLC22A6, RAD23A, GPATCH3, PHTF1, TMED5, RET, SLC44A3, GIT1, PINLYP, CCN6, LTB4R2, MS4A15, FHL2, KHDC3L, RASGRP2,
KRTAP19-1, AP5B1, C11orf86, PCED1B, ZDHHC24, TTC7A, BHLHA15, MOG, CFAP126, EPS15, UCP2, TRABD2A, PRAG1, SWT1, NRXN2, CDK5R1, ERLIN2, SLC10A6, SRI, MRGPRX1, SOST, MTF1, ALDH3A1, GAS2L2, ENDOU,
MDP1, RCOR2, PF4, POFUT1, LOXL3, PDE4C, PROX2, P2RY6, IGFBP4, TKFC, VKORC1L1, NIF3L1, PRR14, MOV10, ZBED2, SYT12, BLZF1, ARPC1B, ANXA7, URAD, STARD8, CSTL1, ZFP69B, WDR6, TYRO3,
TMF1, PPARGC1B, SQOR, MAP4K4, SLC10A4, PCBP4, SLC47A2, BDH2, TNNC1, ARL8A, PLEKHG2, JTB, IQCF5, GRK2, MLIP, NAA40, LRRIQ4, TAGLN3, KIF21B, IGFBP7, TCF24, CFAP61, CST1, RALGAPB, USP44,
CNTNAP1, VTN, SYPL2, OR2AE1, P2RY1, EIF2A, COL8A2, PTPN7, PLP1, ATG3, NOS2, FLOT2, PCGF2, ABHD14A, PRR27, ZNF428, RUFY2, AMBRA1, NID2, TMEM179B, FLRT1, ADORA2B, FAHD2A, AP1G2, DTD2,
GTF2IRD1, GUSB, GGCT, TSSK6, MFNG, GPAT3, KCNE1, THRA, ACCSL, PLAAT4, C17orf107, TMEM270, EIF4E3, MEPE, ERBB2, TCIRG1, DDB2, CST6, TMEM69, ORMDL3, SLC35A5, TRIM45, OLFML3, PLD3, TMPRSS11A,
FGL2, AP3M2, B4GALT2, NECAP2, LTBP3, RELT, BRMS1, LRRN4CL, TIGD3, VAMP8, CST2, MDK, MAP3K11, ZNF394, PACS1, UGCG, YPEL3, SLFNL1, GHSR, FZD9, MIEF2, ERBB3, COPRS, PHF21B, IGSF3,
LRIT1, KCNJ3, CALCR, FABP1, HNRNPF, PLAU, ABCD3, C1orf52, ZNRD2, ZNF485, TSPAN1, TOR3A, OR4C3, SLC25A28, FBXO24, UACA, SPNS1, NUPR2, BIN1, CCDC38, KIF22, CCL26, ANXA8L1, GSTM5, CYP8B1,
SFT2D2, MAST1, DNASE2, RNF14, NINJ1, ESCO1, DPM2, CC2D1B, CRB2, FIGLA, CELSR3, DKK2, GRIK5, BEST2, GNG3, TCF7L1, CACNA1A, MPHOSPH8, LRRC46, TMEM223, LONRF3, WNK4, PROK2, ARPC1A, TAOK2,
KCNIP3, PLLP, TSTD2, PPP1R35, SLC25A15, PPP4R1, NPC1, IFT27, TTBK1, SSH3, TCP10L, PPM1J, TUBA8, KDF1, TIMM17A, ALKBH3, SHISA2, ASB8, BAHD1, MON2, SBK1, BFSP1, SLC35E1, CACNB1, BCAN,
HDAC7, NAALADL1, MTCH2, LRRC41, AGFG2, GJC3, VANGL1, SLC22A5, BEND3, CAST, HERC2, PITRM1, DCP2, PSME2, RHBDL3, CDK16, LRRC3C, FUCA2, SMCR8, SLC35B2, TMEM116, PCYOX1L, P2RY11, SLC25A39, RRBP1,
JPH4, POLD4, PC, EGLN2, OSBP2, EPN3, BRK1, DPM1, MDH2, YTHDF2, PTPN5, HEY2, HNRNPUL2, SYT1, GPR150, RHOD, FCHO2, OBSCN, CACNA1S, HOGA1, LHX4, MFAP4, CYP51A1, BMERB1, KRT28,
KCNJ9, DNAJB12, SOS2, JUNB, TRIM9, PCNX3, KCNN4, DHX58, PIGH, ABCA4, CCDC85C, CEP97, GJC2, RSBN1L, C2orf42, RARA, SHROOM3, REEP1, IRF2BP2, SLC48A1, CST9L, GATM, MLLT6, HOXD9, GATAD1,
FAM163A, RRAS2, SCARB2, HAPLN4, ARL5C, HOXB9, JMJD7, SIDT1, CTPS2, MCTP1, PGPEP1, CREG2, SPATA46, ZKSCAN1, REEP5, GAL3ST3, IL1A, KBTBD13, ESRRA, ADPRS, FAM8A1, TMEM89, PEMT, HTR6, DAB2IP,
TMEM232, SFTPB, CERKL, CHURC1, NPM3, TEC, GNAT3, DUSP13B, STH, GGNBP2, PCSK1, EMB, DKK1, RTL9, MAG, TANC1, LRRC8D, ARF1, TECPR1, KCNK12, NOTCH2, CD101, FLOT1, IKZF4, PFN2,
UBL4B, CHAD, CPNE1, C15orf62, SYT13, DLX2, NTAN1, OR9Q2, LAMC2, BAD, EXT1, TIMM8A, RAPGEFL1, EHBP1L1, JADE3, HPS1, MICAL2, CFAP57, DDX19A, OR1I1, INKA2, OIT3, GPR6, PPP3CA, CPNE2,
PLA2G12B, DTD1, DNAAF19, PRKCH

Link: https://depmap.org/portal/cell_line/ACH-000415
